GO term: structural constituent of cytoskeleton
Species: Mus musculus
Database: Gene Ontology annotations
Description: The action of a molecule that contributes to the structural integrity of a cytoskeletal structure.
Identifier: GO:0005200
Parent terms: is a structural molecule activity
Child terms with annotated genes: structural constituent of presynaptic actin cytoskeleton (1); structural constituent of postsynaptic actin cytoskeleton (8); structural constituent of postsynaptic intermediate filament cytoskeleton (3)
Aspect: molecular function
Evidence codes: IBA biological aspect of ancestor; IDA direct assay; IEA electronic annotation; IMP mutant phenotype; ISO sequence orthology; ISS sequence or structural similarity; TAS traceable author statement

Genes annotated directly (43):
- Add3 (adducin 3): enables, IDA PMID:10485892
- Sptbn1 (spectrin beta, non-erythrocytic 1): enables, IEA; ISS; ISO
- Tubb3 (tubulin, beta 3 class III): enables, IEA; ISS; IBA; ISO
- Ank2 (ankyrin 2, brain): enables, ISO
- Sprr1b (small proline-rich protein 1B): enables, TAS PMID:9931436
- Sprr2a1 (small proline-rich protein 2A1): enables, TAS PMID:9888996
- Nefh (neurofilament, heavy polypeptide): enables, ISO; IEA
- Tuba8 (tubulin, alpha 8): enables, TAS PMID:10772959; IEA; IBA
- Plec (plectin): enables, IBA; ISO
- Ttn (titin): enables, TAS PMID:8618961
- Mybpc1 (myosin binding protein C, slow-type): enables, TAS PMID:8618961; IEA
- Epb41l3 (erythrocyte membrane protein band 4.1 like 3): enables, TAS (occurs in neuron) PMID:21966409
- Actn4 (actinin alpha 4): enables, IMP PMID:12782671; IMP PMID:16837921
- Tpm1 (tropomyosin 1, alpha): enables, TAS PMID:8618961
- Loricrin (loricrin cornified envelope precursor protein): enables, IDA PMID:2190691
- Tpm2 (tropomyosin 2, beta): enables, TAS PMID:8618961
- Myom2 (myomesin 2): enables, TAS PMID:8618961
- Epb41 (erythrocyte membrane protein band 4.1): enables, IBA; ISO
- Tnnt2 (troponin T2, cardiac): enables, IDA (occurs in cardiac muscle cell) PMID:12832403
- Odf2 (outer dense fiber of sperm tails 2): enables, TAS PMID:9740324
- Actg1 (actin, gamma, cytoplasmic 1): enables, IDA PMID:15194427
- Nefl (neurofilament, light polypeptide): enables, IDA PMID:11034913; IEA; ISO
- Mybpc2 (myosin binding protein C, fast-type): enables, TAS PMID:8618961; IEA
- Arpc1b (actin related protein 2/3 complex, subunit 1B): enables, ISO
- Ank3 (ankyrin 3, epithelial): enables, ISO
- Crocc (ciliary rootlet coiled-coil, rootletin): enables, IMP (occurs in tracheal epithelial cell; occurs in trachea) PMID:15870283; IMP (occurs in camera-type eye photoreceptor cell; occurs in retina) PMID:15870283
- Tubb5 (tubulin, beta 5 class I): enables, IDA PMID:15121885; IEA; IBA
- Myom1 (myomesin 1): enables, TAS PMID:8618961
- Mybpc3 (myosin binding protein C, cardiac): enables, TAS PMID:8618961; IEA
- Tuba1b (tubulin, alpha 1B): enables, IEA; IBA; ISO
- Tubg1 (tubulin, gamma 1): enables, TAS PMID:15007207
- Vim (vimentin): enables, IMP PMID:12177195; IBA; IEA; ISO
- Map1s (microtubule-associated protein 1S): enables, IDA (part of regulation of microtubule polymerization or depolymerization; occurs in glutamatergic neuron; occurs in microtubule; occurs in dendrite) PMID:30266824; ISS (part of regulation of microtubule polymerization or depolymerization; occurs in glutamatergic neuron; occurs in microtubule; occurs in dendrite)
- Add2 (adducin 2): enables, IDA PMID:10485892
- Add1 (adducin 1): enables, IDA PMID:10485892
- Krt16 (keratin 16): enables, IDA PMID:12445204
- Lmna (lamin A): enables, IBA; IEA; ISO
- Tubb1 (tubulin, beta 1 class VI): enables, IDA PMID:15121885; IEA; IBA
- Myl9 (myosin, light polypeptide 9, regulatory): enables, IDA PMID:41791372; IEA; ISO
- Gfap (glial fibrillary acidic protein): enables, IMP PMID:12177195; IBA; ISO; IEA
- Des (desmin): enables, TAS PMID:2370005; IBA
- Lmnb2 (lamin B2): enables, IDA PMID:28241138; IBA
- Synm (synemin, intermediate filament protein): enables, IEA; ISS; IBA; ISO

Genes annotated directly: enables, IBA (15):
Acta1 Acta2 Actc1 Actg2 Actl10 Actl9 Actr10 Actrt1 Actrt2 Actrt3 Epb41l2 Lmnb1 Nefm Prph Tube1

Genes annotated directly: enables, IEA; IBA (10):
- Tuba1a (tubulin, alpha 1A)
- Tuba1c (tubulin, alpha 1C)
- Tuba4a (tubulin, alpha 4A)
- Tubal3 (tubulin, alpha-like 3)
- Tubb2a (tubulin, beta 2A class IIA)
- Tubb2b (tubulin, beta 2B class IIB)
- Tubb4a (tubulin, beta 4A class IVA)
- Tubb4b (tubulin, beta 4B class IVB)
- Tubb6 (tubulin, beta 6 class V)
- Tubd1 (tubulin, delta 1)

Genes annotated directly: enables, IEA (7):
Cylc1, Cylc2, Sptb, Sptbn2, Sptbn4, Tln1, Tln2

Genes annotated directly: enables, IEA; ISO (7):
- Arpc2 (actin related protein 2/3 complex, subunit 2)
- Actr2 (actin related protein 2)
- Arpc4 (actin related protein 2/3 complex, subunit 4)
- Arpc5 (actin related protein 2/3 complex, subunit 5)
- Actr3 (ARP3 actin-related protein 3)
- Arpc3 (actin related protein 2/3 complex, subunit 3)
- Krt14 (keratin 14)

Further genes annotated to more specific terms (8):
- Actn2 (actinin alpha 2)
- Ina (internexin neuronal intermediate filament protein, alpha)
- Camk2b (calcium/calmodulin-dependent protein kinase II, beta)
- Acte1 (actin, epsilon 1)
- Pls3 (plastin 3 (T-isoform))
- Dbnl (drebrin-like)
- Actbl2 (actin, beta-like 2)
- Actb (actin, beta)
